# positive regulation of DNA recombination

Organism: Escherichia coli K-12
Source: Gene Ontology annotations
Aspect: biological process
Evidence codes: IMP mutant phenotype

Any process that activates or increases the frequency, rate or extent of DNA recombination.

Genes annotated directly (1):
- fis (DNA-binding transcriptional dual regulator Fis): involved in, IMP PMID:9362499

Identifier: GO:0045911
Synonyms: up regulation of DNA recombination; up-regulation of DNA recombination; upregulation of DNA recombination
Parent terms: is a regulation of DNA recombination; is a positive regulation of DNA metabolic process
Regulates: positively regulates DNA recombination
